abnormality of the renal medulla
Homo sapiens, Harmonizome dataset HPO Gene-Disease Associations

An abnormality of the medulla of the kidney. (Human Phenotype Ontology, HP_0100957)

Link: http://compbio.charite.de/hpoweb/showterm?id=HP:0100957
Set type: phenotype
Association: gene-phenotype associations by mapping disease genes to disease phenotypes
Measurement: association by data aggregation

Genes (31):
CEP83 IFT43 JAG1 TTC21B PKHD1 GLIS2 AHI1 MUC1 CC2D2A RPGRIP1L CEP290 INVS CEP164 TMEM138 NEK8 TMEM67 SDCCAG8 IFT172 IQCB1 XPNPEP3 NPHP3 IFT140 FAN1 BSND NPHP1
NIPBL UMOD CEP41 NPHP4 ZNF423 TMEM216
